Organism: Homo sapiens
Source: SynGO expert annotations, shown on human orthologs

Genes annotated directly (9):
- NPTXR (neuronal pentraxin receptor): (Cultured neurons, Over-expression, Antibody, Confocal, Whole-cell patch clamp, IP + WB/MSMS) PMID 27986928
- NRXN1 (neurexin 1): (Cultured neurons, Non-neuronal tissue, Over-expression, Confocal) PMID 15620359
- WNT5A (Wnt family member 5A): (Cultured neurons, Over-expression, Confocal, Western blot) PMID 19332546
- EEF1A2 (eukaryotic translation elongation factor 1 alpha 2): (Cultured neurons, Over-expression, Confocal) PMID 23839781
- ARHGEF9 (Cdc42 guanine nucleotide exchange factor 9): (Intact tissue, Genetic transformation, Microscopy, Electrophysiology) PMID 17690689
- ABL1 (ABL proto-oncogene 1, non-receptor tyrosine kinase): (Cultured neurons, Genetic transformation, Over-expression, Antagonist / agonist, Confocal, IP + WB/MSMS) PMID 20220006
- GAP43 (growth associated protein 43): (Cultured neurons, Over-expression, Antibody, Confocal, Whole-cell patch clamp, IP + WB/MSMS) PMID 25755278
- SPTBN2 (spectrin beta, non-erythrocytic 2): (Intact tissue, Cultured neurons, RNAi / shRNA, Antibody, Electron Microscopy, Confocal, Whole-cell patch clamp) PMID 28576936
- EEF1A1 (eukaryotic translation elongation factor 1 alpha 1): (Cultured neurons, Over-expression, Confocal) PMID 23839781

Synaptic term: regulation of postsynaptic specialization assembly
Identifier: GO:0099150
Parent terms: under postsynaptic specialization assembly
